# leukocyte mediated cytotoxicity

Organism: Homo sapiens
Source: miEAA, miRPathDB GO Biological process mature

microRNAs (1):
hsa-miR-126-3p
